microRNA set: Rab39
Species: Mus musculus
Database: miEAA, miRTarBase mature

microRNAs (3):
mmu-miR-298-5p, mmu-miR-327, mmu-miR-709
